microRNA set: Sm-like protein family complex (GO:0120114)
Species: Homo sapiens
Database: miEAA, GO Annotations indirect mature

microRNAs (1):
hsa-let-7b-5p
